# hypothalamus gonadotrophin-releasing hormone neuron development (GO:0021888)

Organism: Rattus norvegicus
Source: miEAA, GO Annotations indirect mature

microRNAs (1):
- rno-miR-378a-3p
